Compound: Kinome_327
Species: Homo sapiens
Database: DSigDB
Evidence: kinase inhibitor profiling, Roche panel

Targets (2):
- CDC7 (cell division cycle 7): Ki 2.51189 nM
- MAP4K4 (mitogen-activated protein kinase kinase kinase kinase 4): Ki 3.98107 nM
